Organism: Homo sapiens
Source: Enrichr
Each entry lists genes or proteins expressed in a tissue or cell type.

CCDC70, CXorf66, PLA2G3, RGPD6, BMP8A, RGPD5 (Epididymal_epithelium)
SPESP1, TRMT1L, COPA, GNAT3, FOXE1, DOC2A, TRMT1, GLI3 (Epiglottis)
PDF, ELF2, SERPINA1, ZRANB3, CXCL8, SERPINB1, SLPI, ELANE (Epithelial_lining_fluid)
CFAP418-AS1, YME1L1, NT5M, OCM2, R3HCC1L (Esophageal_gland)
ZSWIM2, NLRX1, TXK, ASNS, TOM1 (Exodermis)
CPT1A, DGAT2, FASN, PLIN2, AWAT1 (FL83B_cell)
NQO1, POR, TNNT1, NDUFS6, DECR1, CYTH2 (FLK_cell)
PTPRN2, WRN, ZFHX3, ALDOB, STK32C, SLC18A3 (Fbt)
MARVELD1, COL5A2, COL5A1, ALKBH1, MKX, CYP4F22 (Flexor_digitorum_longus)
EFNB3, SPON2, DRAXIN, TAL2, COBL, DZIP1, FERD3L (Floor_plate)
KHDRBS2, ABI3, AXIN2, UBASH3B, NR2F6, TRPC4AP (Floral_primordium)
DENND2B, SUMO2, AMPD1, PYDC1, CALM2, CALM3, CALM1, IFNW1 (Floret)
PHLDA1, KRT19, WNT7A, CEMP1, HOXC13 (Follicular_stem_cell)
FDPS, WARS1, TNFSF15, GGPS1, CLTB (Frontal_gland)
TOX2, MAN2A2, SCNN1D, ABHD16A, MOCOS, BIRC7, HSA-MIR-211-5P, ANAPC1 (G-361_cell)
CD177, RAP2B, MYCN, ARF3, HOXC6, MGAT3 (GOTO_cell)
ABCB4, TPTE2, NPTN-IT1, LAPTM4B, SGCB, CYTOR, BANF2, HSA-MIR-194-5P (Gall_bladder_cancer_cell)
CTSB, MAGEH1, CTSL, LAP3, NPC2, LGMN (Gastrodermis)
HRH2, ATP4A, PGC, CCK, ATP12A (Gastroduodenal_mucosa)
CHGA, SCT, SST, PPY, GCG, CCK, PYY, MLN (Gastrointestinal_endocrine_cell)
ATAD2, CD79A, CD4, CD8A, SLPI, CCR5 (Genital_mucosa)
SLC25A17, ABCD3, PEX5, PEX11A, PEX10, PEX3, PEX13, PEX14 (Ghost)
C6orf58, BOD1, CPEB4, MT-ND3, RCBTB2, EDAR (Gill_raker)
CLEC2B, PRPF19, ESPL1, RP5-964N17, WHR1, PHIP (Glans_penis)
ARFGEF1, TBXAS1, AKR1C1, TBPL1, PRF1, ARHGAP15, HSA-MIR-5187-3P (Gluteal_muscle)
LATS1, LIN9, FBF1, STOM, VAV1 (Gonadal_sheath_cell)
CADPS2, CBLN1, GRID2, GOLGB1, SHISA9, CBLN3, CBLN2 (Granule_cell)
NUDT21, SYNM, ARHGAP9, SETD2, ARHGAP26 (Great_saphenous_vein)
GRM3, LYNX1, HSA-MIR-409-3P, GRM7, FAF2, GPR179, ARFGAP2 (Grm)
FABP2, OCLN, FFAR3, FFAR2, GBP3, BTNL8 (Gut_epithelium)
IGBP1, HGS, HGD, ERG, VTRNA1 (Gut_juice)
NBPF9, CR1L, DPF2, CACNA2D4, HS6ST3 (H9_cell)
FGD6, SPMAP2, MIR520E, MIR762, RNASE9, RUNDC3B (HBL-100_cell)
SMAD5-AS1, TJP1, OCLN, RNGTT, PLK3, KLF16 (HCE_cell)
MDGA1, ARL4C, MIR1297, KIF15, STMN4, PDGFRL (HCT-116_cell)
MEF2B, LYRM1, CARD11, HHAT, LRAT (HEK-293A_cell)
ABTB1, TRIM52, APOBEC3G, LBX1-AS1, CHMP1A, GP1BB, TRIM22, CRLF3 (HEK-293T_cell)
ZNF277, HADHB, PRM3, EDRF1, HOXB5, ADCY7, ART4 (HEL_cell)
QARS, CDK4, COMMD3, PDCD4, SPRY1, DNAJC28 (HELF_cell)
ACTR1B, TINCR, ZNF3, SNHG5, SAMD3 (HFL-1_cell)

Collection: Jensen TISSUES
